# TG(18:4(6Z,9Z,12Z,15Z)/24:0/22:5(7Z,10Z,13Z,16Z,19Z))

Organism: Homo sapiens
Source: Harmonizome dataset HMDB Metabolites of Enzymes
Set type: metabolite
Association: protein-metabolite associations by manual literature curation
Measurement: association by literature curation

Genes (34):
APOA1 APOA4 APOA5 APOB APOC3 APOE CD36 CEL CES1 CETP CPT1A CPT1B CPT2 DGAT1 DGAT2 LIPA LIPC LIPE LIPF LIPG LPL MGLL MOGAT1 MOGAT2 MOGAT3
MTTP P4HB PLB1 PNLIP PNLIPRP1 PNLIPRP2 PNPLA3 PNPLA4 SLC27A1

Link: http://www.hmdb.ca/metabolites/HMDB55396
